Organism: Mus musculus
Source: Gene Ontology annotations
Aspect: molecular function
Evidence codes: IBA biological aspect of ancestor

Genes annotated directly (2):
- Gatd1 (glutamine amidotransferase like class 1 domain containing 1): enables, IBA
- Park7 (Parkinson disease (autosomal recessive, early onset) 7): enables, IBA

GO term: glyoxalase III activity
Catalysis of the reaction: methylglyoxal + H2O = D-lactate.
Identifier: GO:0019172
Synonyms: (R)-lactate hydro-lyase; D-lactate dehydratase
Parent terms: is a hydro-lyase activity
